Organism: Homo sapiens
Source: Enrichr library Rare Diseases AutoRIF Gene Lists
Set type: genes associated with a disease
Resource: https://amp.pharm.mssm.edu/geneshot/

Genes (151):
CD79B, PTS, EWSR1, ERBB2, PDGFRA, PIK3CA, FRY, EGFR, FGF2, MOS, ATF1, KIT, AGA, HP, ADM, CTNNB1, KIN, BIRC5, FGF23, POMC, BRAF, NSF, SMARCA2, MUC5B, NOTCH1,
CAD, BRD4, PRL, CD2, STS, CSK, GALE, MARCO, PCNA, MUC5AC, RB1, MARS1, MYC, F8, CEACAM5, TYR, ESR1, MYBL1, ACCS, POLE, CDKN1A, MLH1, IDE, CD68, RASSF1,
IDH2, MAML3, MDM2, KY, FHIT, MSH2, EFS, CD38, NPS, MAL, ICAM1, BCL2, POR, CDKN2A, NTRK3, BAX, PTGS2, KRAS, RAN, GAL, KL, C3, IDH1, ARID1A, SMARCA4,
ANG, MSC, CHFR, MOK, CDKN1B, AHR, VIP, GSTP1, SOX2, NRAS, MVD, CD4, NODAL, GFAP, OAT, TP53, PTER, EGF, COIL, MKI67, ASL, CDX2, NCOA1, WT1, UCHL1,
SS18, ADA, RREB1, ALK, CCND1, BOLL, MYOD1, PAX3, SMARCB1, TF, MITF, MYB, MUC2, ARC, PRKN, PAM, PSD, CKAP4, CD79A, LGALS4, CD44, PTEN, CD99, RET, BRCA1,
APC, ETV6, ACTA2, BAD, SOX10, REN, GATA3, TNF, CD5, CD34, CD7, CRH, FOXP3, GAN, CGA, CAST, NFIB, KRT20, BCR, KRT7, AFP, HIC1, PAX8, ABO, SRI,
CASP8

Gene set: Paranasal sinus cancer adult
